Organism: Danio rerio
Source: Gene Ontology annotations
Aspect: biological process
Evidence codes: IBA biological aspect of ancestor; IEA electronic annotation; IMP mutant phenotype; ISS sequence or structural similarity

Genes annotated directly (13):
- cdc16: acts upstream of or within, IMP PMID:17141209
- cdt1 (chromatin licensing and DNA replication factor 1): acts upstream of or within, IMP PMID:23082190 | involved in, IBA
- esco2 (establishment of sister chromatid cohesion N-acetyltransferase 2): acts upstream of or within, IMP PMID:21637801
- ska1 (spindle and kinetochore associated complex subunit 1): involved in, ISS; IBA
- map9 (microtubule-associated protein 9): acts upstream of or within, IMP PMID:24553125
- aspm (assembly factor for spindle microtubules): acts upstream of or within, IMP PMID:21620798 | involved in, IBA
- rnf2 (ring finger protein 2): acts upstream of or within, ISS
- ewsr1a (EWS RNA binding protein 1a): acts upstream of or within, IMP PMID:17912356
- ewsr1b (EWS RNA-binding protein 1b): acts upstream of or within, IMP PMID:17912356
- cdc26: acts upstream of or within, IMP PMID:17141209
- fbxo5 (F-box protein 5): acts upstream of or within, IMP PMID:23082190
- smarcal1 (SWI/SNF related, matrix associated, actin dependent regulator of chromatin, subfamily a-like 1): acts upstream of or within, IMP PMID:20036229
- chaf1b (chromatin assembly factor 1, subunit B): acts upstream of or within, IMP PMID:18156805

Genes annotated directly: involved in, IBA (23):
anapc10, atm, atr, cenpe, cenpf, cenpt, mcph1, myb, mybl1, mybl2a, ptpn6, si:ch211-114n24.6, si:dkeyp-115e12.6, ska2, ska3, tuba1b, tuba1c, tubb1, tubb2b, tubb6, tube1, tubgcp3, wdhd1

Genes annotated directly: involved in, IEA (12):
- snx9b (sorting nexin 9b)
- cul3a (cullin 3a)
- wapla (WAPL cohesin release factor a)
- snx9a (sorting nexin 9a)
- usp16 (ubiquitin specific peptidase 16)
- ncapd2 (non-SMC condensin I complex, subunit D2)
- kif15 (kinesin family member 15)
- snx18a (sorting nexin 18a)
- waplb (WAPL cohesin release factor b)
- wee2 (WEE2 oocyte meiosis inhibiting kinase)
- cenpw (centromere protein W)
- wee1 (WEE1 G2 checkpoint kinase)

Genes annotated directly: involved in, ISS (5):
- ensaa (endosulfine alpha a)
- firrm (fignl1 interacting regulator of recombination and mitosis)
- mastl (microtubule associated serine/threonine kinase-like)
- ppp2r2d (protein phosphatase 2, regulatory subunit B, delta)
- setdb2 (SET domain bifurcated histone lysine methyltransferase 2)

Further genes annotated to more specific terms (158):
pafah1b1b, rock1, arhgef10, nabp1a, chmp7, smc2, gpr132a, ccnf, ncapg, akap8l, banf1, chmp4ba, wtip, diaph2, mcm2, cdk6, chfr, znf207a, mzt1, chmp2a, gcna, scrib, anln, ncaph2, ccne1,
anapc2, ndel1b, nabp2, rhoab, vcp, ccnjl, spdl1, ccnb1l, babam1, rtkna, fbxo43, lig1, abraxas1, nbn, jtb, mre11a, pola1, ints3, mtmr3, chmp4bb, pdcd6ip, mcm3, wnt11f2, iqgap2, bmb,
arl3b, cep55l, dtl, vangl2, tex14, nipbla, spast, ccna1, rock2b, phf13, kdm8, plk2a, sass6, cdca8, tmpoa, cacul1, dctn1b, seh1l, cdc25b, rad17, phf8, clasp2, cenpi, topbp1, dctn2,
tacc2, cep126, irag2, numa1, zfyve26, rad9a, cks2, skp2, cdc25d, tipin, znf830, zwilch, ndel1a, odad3, snap25a, ube2s, abraxas2, nuf2, pafah1b1a, ttk, dchs1b, rtknb, dctn6, ndc80, bccip,
reep3b, kntc1, mus81, ccnp, tpx2, tacc1, rhocb, bub1ba, znf207b, nusap1, ncapg2, lzts2b, brsk2b, kif11, e2f8, lats2, ticrr, klhdc8b, ccnd1, fbxl15, gpr132b, hoxb1b, kif23, afg2b, cep192,
nipblb, wrap73, ccdc61, meis1b, usp37, aurkb, cdc45, mrnip, chek2, cdk14, rad51, ptpa, unc119a1, babam2, stil, prkci, ift88, ran, bub1, si:ch211-161h7.4, lzts2a, cep57l1, mtmr4, chek1, cdk10,
anapc1, bub1bb, waca, smc4, spice1, dync1i2a, naa50, ccni2

GO term: mitotic cell cycle
Progression through the phases of the mitotic cell cycle, the most common eukaryotic cell cycle, which canonically comprises four successive phases called G1, S, G2, and M and includes replication of the genome and the subsequent segregation of chromosomes into daughter cells. In some variant cell cycles nuclear replication or nuclear division may not be followed by cell division, or G1 and G2 phases may be absent.
Identifier: GO:0000278
Parent terms: is a cell cycle
Child terms with annotated genes: cell cycle comprising mitosis without cytokinesis (1); mitotic cell cycle process (170)
